mitochondrial DNA depletion syndrome 11
Caenorhabditis elegans, Alliance of Genome Resources disease annotations

A mitochondrial DNA depletion syndrome that is characterized by onset in childhood or adulthood of progressive external ophthalmoplegia (PEO), muscle weakness and atrophy, exercise intolerance, and respiratory insufficiency due to muscle weakness, and has material basis in autosomal recessive inheritance of homozygous mutation in the mitochondrial genome maintenance exonuclease 1 gene on chromosome 20p11.

Identifier: DOID:0080129
Synonyms: MGME1-related condition; MTDPS11; progressive external ophthalmoplegia-myopathy-emaciation syndrome
Parent terms: is a autosomal recessive disease; is a mitochondrial DNA depletion syndrome; is a ophthalmoplegia; is a mitochondrial myopathy
Evidence codes: IEA electronic annotation

Associated genes (1):
- C27H6.9 (Mitochondrial genome maintenance exonuclease 1): implicated via orthology, IEA based on MGME1 (Hsa)
